# GO0044262 cellular carbohydrate metabolic process

Organism: Mus musculus
Source: miEAA, miRWalk GO mature

microRNAs (9):
mmu-miR-26a-5p, mmu-miR-9-5p, mmu-miR-122-5p, mmu-miR-23b-3p, mmu-miR-743a-3p, mmu-miR-24-3p, mmu-miR-19b-3p, mmu-miR-301b-3p, mmu-miR-297a-5p
